GO term: polarity specification of anterior/posterior axis
Species: Homo sapiens
Database: Gene Ontology annotations
Description: Any process resulting in the establishment of polarity along the anterior/posterior axis.
Identifier: GO:0009949
Parent terms: is a specification of axis polarity; part of anterior/posterior axis specification
Aspect: biological process
Evidence codes: IEA electronic annotation; ISS sequence or structural similarity

Genes annotated directly (1):
- SHH (sonic hedgehog signaling molecule): involved in, ISS; IEA
